# MP:0009677 abnormal spinal cord dorsal column morphology

Organism: Mus musculus
Source: Enrichr library MGI Mammalian Phenotype 2017
Set type: genes associated with a phenotype

Genes (10):
- Dcc (DCC netrin 1 receptor)
- B4gat1 (beta-1,4-glucuronyltransferase 1)
- Chn1 (chimerin 1)
- Epha4 (Eph receptor A4)
- Npr2 (natriuretic peptide receptor 2)
- Ntn1 (netrin 1)
- Runx3 (runt related transcription factor 3)
- Tenm4 (teneurin transmembrane protein 4)
- Uchl1 (ubiquitin carboxy-terminal hydrolase L1)
- Unc5c (unc-5 netrin receptor C)
